# mitochondrial fragmentation involved in apoptotic process

Organism: Homo sapiens
Source: Harmonizome dataset GO Biological Process Annotations 2025
Set type: biological process
Association: gene-biological process associations from curated gene annotations
Measurement: association by literature curation

The change in the morphology of the mitochondria in an apoptotic cell from a highly branched network to a fragmented vesicular form. (Gene Ontology, GO_0043653)

Genes (7):
DNM1L, CCAR2, BAX, BNIP3, ATG3, ERBB4, VPS35

Link: http://amigo.geneontology.org/amigo/term/GO:0043653
